NBP1 (Saccharomyces cerevisiae): relations recorded in curated interaction databases

NBP1 interacts with CCR4 (BioGRID) [PMID 29158339]; NDC1 (IntAct/BioGRID) [PMID 16436507, 24515347]; NOP2 (IntAct/BioGRID) [PMID 21785410]; PAB1 (IntAct/BioGRID) [PMID 21785410]; SPC24 (IntAct) [PMID 21179020].